GOMF_HISTONE_H3K9ME2_METHYLTRANSFERASE_ACTIVITY
Homo sapiens, MSigDB 2026.2.Hs, GO molecular function

histone H3K9me2 methyltransferase activity

Exact source: GO:0140947

Members (5):
SETDB2, SETDB1, SUV39H2, EHMT1, SUV39H1
